Cell type: Marginal zone B cell, Spleen
Species: Homo sapiens
Database: CellMarker 2.0
Cell Ontology: CL:0000845
Papers: geneBasis: an iterative approach for unsupervised selection of targeted gene panels from scRNA-seq. Genome biology 2021 (PMID 34872616)
Tissue: Spleen
Condition: normal

Marker genes (6):
- MS4A1 (membrane spanning 4-domains A1): experiment (PMID 34872616)
- TNFRSF13B (TNF receptor superfamily member 13B): experiment (PMID 34872616)
- CD27 (CD27 molecule): experiment (PMID 34872616)
- CD19 (CD19 molecule): experiment (PMID 34872616)
- CD79B (CD79b molecule): experiment (PMID 34872616)
- CD79A (CD79a molecule): experiment (PMID 34872616)
